# mmu-miR-141-3p

Organism: Mus musculus
Source: Enrichr library miRTarBase 2017
Set type: experimentally supported targets of a microRNA
Resource: http://mirtarbase.mbc.nctu.edu.tw/

Genes (39):
Adprm, C6ORF120, Ccdc110, Cdh11, Dlx5, Dph7, Elavl4, Erc2, Fam227a, Fat3, Flnb, Hephl1, Hipk3, Hnf4g, Homez, Igf2, Klf5, Lsm12, Mapk14, Mc1r, Mnx1, Mtmr6, Myh10, N4bp2l2, Olfm1,
Ppp4r2, Ptpn21, Qki, Rasgrp1, Slc23a1, Slc25a3, Smurf2, Stk3, Tgfb2, Tlcd4, Wdr70, Zeb1, Zeb2, ZNF408
